Md-2-related lipid-recognition proteins (ML)
Drosophila melanogaster, FlyBase gene groups

Identifier: FBgg0001653

Members (8):
Npc2a, Npc2b, Npc2c, Npc2d, Npc2e, Npc2f, Npc2g, Npc2h
